Organism: Homo sapiens
Source: Probes & Drugs

Targets (4):
- DDR1 (discoidin domain receptor tyrosine kinase 1): biochemical pActivity 8.42
- BCR (BCR activator of RhoGEF and GTPase): biochemical pActivity 5.09
- ABL1 (ABL proto-oncogene 1, non-receptor tyrosine kinase): biochemical pActivity 5.09
- DDR2 (discoidin domain receptor tyrosine kinase 2): biochemical pActivity 6.59

Compound: PD128257
